Fibroblasts, Synovium
Mus musculus, singleCellBase

Subtypes: Fibroblasts 1; Fibroblasts 2; Fibroblasts 3; Fibroblasts 4; Fibroblasts 5
Papers: Distinct fibroblast subsets drive inflammation and damage in arthritis
Tissue: Synovium

Markers, PMID 31142839 (6):
- Fap (fibroblast activation protein)
- Thy1 (thymus cell antigen 1, theta)
- Sfrp2 (secreted frizzled-related protein 2)
- Col11a1 (collagen, type XI, alpha 1)
- Mfap4 (microfibrillar-associated protein 4)
- Pdpn (podoplanin)

Markers, PMID 31142839 (6):
- Fap (fibroblast activation protein)
- Inhba (inhibin beta-A)
- Pdpn (podoplanin)
- Prg4 (proteoglycan 4 (megakaryocyte stimulating factor, articular superficial zone protein))
- Thy1 (thymus cell antigen 1, theta)
- Tnfaip6 (tumor necrosis factor alpha induced protein 6)

Markers, PMID 31142839 (6):
- Apod (apolipoprotein D)
- Cd34 (CD34 antigen)
- Clec3b (C-type lectin domain family 3, member b)
- Fap (fibroblast activation protein)
- Pdpn (podoplanin)
- Thy1 (thymus cell antigen 1, theta)

Markers, PMID 31142839 (6):
- Cdk1 (cyclin dependent kinase 1)
- Fap (fibroblast activation protein)
- Hmgb2 (high mobility group box 2)
- Pdpn (podoplanin)
- Thy1 (thymus cell antigen 1, theta)
- Top2a (topoisomerase (DNA) II alpha)

Markers, PMID 31142839 (6):
Clic5, Col22a1, Fap, Pdpn, Thy1, Tspan15
